Organism: Caenorhabditis elegans
Source: WormBase phenotype annotations

Genes whose perturbation gives this phenotype (3):
- spin-4 (MFS domain-containing protein;Major facilitator superfamily (MFS) profile domain-containing protein): (allele) WBPaper00065123
- tra-3 (Calpain-5): (RNAi) WBPaper00031025
- vha-6 (V-type proton ATPase 116 kDa subunit a 3): (RNAi) WBPaper00041336

Further genes annotated to more specific terms (1):
- cup-5 (Polycystin cation channel PKD1/PKD2 domain-containing protein)

Phenotype: lysosome homeostasis abnormal
Cells exhibit variations or abnormalities in their maintenance of lysosome function, compared to controls.
Identifier: WBPhenotype:0002562
Parent terms: is a cell physiology phenotype
Child terms with annotated genes: lysosomal refractile body accumulation (1)
